GO term: histone H4K20 methyltransferase activity
Species: Candida albicans SC5314
Database: Gene Ontology annotations
Description: Catalysis of the reaction: S-adenosyl-L-methionine + histone H4 L-lysine (position 20) = S-adenosyl-L-homocysteine + histone H4 N6-methyl-L-lysine (position 20). This reaction is the addition of a methyl group to the lysine residue at position 20 of the histone H4 protein.
Identifier: GO:0042799
Synonyms: histone H4 lysine 20-specific methyltransferase activity; histone H4K20 methylation; histone lysine N-methyltransferase activity (H4-K20 specific); histone methylase activity (H4-K20 specific); histone methyltransferase activity (H4-K20 specific); histone-H4K20 methyltransferase activity
Parent terms: is a protein-lysine N-methyltransferase activity; is a histone H4 methyltransferase activity
Aspect: molecular function
Evidence codes: IBA biological aspect of ancestor

Genes annotated directly (1):
- SET5: enables, IBA
